interleukin-1-mediated signaling pathway
Macaca mulatta, Gene Ontology annotations

The series of molecular signals initiated by interleukin-1 binding to its receptor on the surface of a target cell, and ending with the regulation of a downstream cellular process, e.g. transcription.

Identifier: GO:0070498
Synonyms: IL-1-mediated signaling pathway; interleukin-1-mediated signalling pathway
Parent terms: is a cytokine-mediated signaling pathway; part of cellular response to interleukin-1
Aspect: biological process
Evidence codes: IBA biological aspect of ancestor; IEA electronic annotation

Genes annotated directly (4):
- IRAK3 (interleukin 1 receptor associated kinase 3): involved in, IBA; IEA
- IRAK1 (interleukin 1 receptor associated kinase 1): involved in, IEA; IBA
- IRAK2 (interleukin 1 receptor associated kinase 2): involved in, IEA; IBA
- IL1R1 (interleukin 1 receptor type 1): involved in, IBA; IEA

Genes annotated directly: involved in, IEA (17):
- EGR1 (early growth response 1)
- IKBKB (inhibitor of nuclear factor kappa B kinase subunit beta)
- IL1B (interleukin 1 beta)
- IL1RAP (interleukin 1 receptor accessory protein)
- IRAK4 (interleukin 1 receptor associated kinase 4)
- MAP3K7 (mitogen-activated protein kinase kinase kinase 7)
- MAPK3 (mitogen-activated protein kinase 3)
- MYD88 (MYD88 innate immune signal transduction adaptor)
- NFKBIA (NFKB inhibitor alpha)
- PLCB1 (phospholipase C beta 1)
- RELA (RELA proto-oncogene, NF-kB subunit)
- RPS6KA4 (ribosomal protein S6 kinase A4)
- RPS6KA5 (ribosomal protein S6 kinase A5)
- ST18 (ST18 C2H2C-type zinc finger transcription factor)
- TNIP2 (TNFAIP3 interacting protein 2)
- TOLLIP (toll interacting protein)
- TRAF6 (TNF receptor associated factor 6)
